# Transverse terminal limb defect

Organism: Homo sapiens
Source: Human Phenotype Ontology gene annotations

A congenital anomaly that appears as an amputation at different levels of the extremity. The limb is missing the terminal (distal) segment(s), with preservation of all the segment(s) proximal to the missing segment.

Genes with this phenotype in their diseases (1):
- PORCN (porcupine O-acyltransferase): Focal dermal hypoplasia (ORPHA:2092, occasional)

Further genes annotated to more specific terms (24):
ARHGAP31 BTRC CDH11 DLL4 DLX5 DLX6 DOCK6 EOGT EPS15L1 FBXW4 LMBR1 NEK1 NOTCH1 PLXND1 RBPJ REV3L RSPO2 SEM1 TBX3 TBX4 TBX5 TP63 WNT10B WNT3

Identifier: HP:6000818
Synonyms: Transverse terminal limb reduction
Parent terms: is a Abnormality of limbs
Child terms with annotated genes: Adactyly (2); Transverse terminal upper limb defect (22); Transverse terminal lower limb defect (2)
